Short-Rib Thoracic Dysplasia With Or Without Polydactyly
Homo sapiens, Enrichr library GeDiPNet 2023

Set type: genes associated with a disease
Resource: http://gedipnet.bicnirrh.res.in/

Genes (9):
CEP120 DYNC2I1 DYNC2I2 DYNC2LI1 DYNLT2B IFT172 IFT52 KIAA0586 KRTCAP3
